# positive regulation of cell communication by electrical coupling (GO:0010650)

Organism: Mus musculus
Source: miEAA, GO Annotations indirect mature

microRNAs (11):
mmu-miR-340-5p, mmu-miR-181a-5p, mmu-miR-425-5p, mmu-miR-9-5p, mmu-miR-223-3p, mmu-miR-24-3p, mmu-miR-758-3p, mmu-miR-362-5p, mmu-miR-297a-5p, mmu-miR-15a-5p, mmu-miR-335-3p
